RNA polymerase I core factor complex
Bos taurus, Gene Ontology annotations

A RNA polymerase I-specific transcription factor complex that is required for the transcription of rDNA by RNA polymerase I. In yeast the complex consists of Rrn6p, Rrn7p, and Rrn11p.

Identifier: GO:0070860
Parent terms: is a RNA polymerase I transcription regulator complex
Aspect: cellular component
Evidence codes: IBA biological aspect of ancestor; IEA electronic annotation

Genes annotated directly (2):
- TAF1B (TATA-box binding protein associated factor, RNA polymerase I subunit B): part of, IEA; IBA
- TAF1C (TATA-box binding protein associated factor, RNA polymerase I subunit C): part of, IEA
